neurotransmitter receptor internalization (GO:0099590)
Rattus norvegicus, miEAA, GO Annotations indirect mature

microRNAs (2):
- rno-miR-128-3p
- rno-miR-146a-5p
